Set: BRCA2
Species: Homo sapiens
Database: Enrichr library BioPlex 2017
Set type: proteins that physically interact with the named protein or belong to its complex
Resource: http://bioplex.hms.harvard.edu/

Genes (17):
- MORF4L2 (mortality factor 4 like 2)
- PPM1E (protein phosphatase, Mg2+/Mn2+ dependent 1E)
- C6orf141 (chromosome 6 open reading frame 141)
- L3MBTL1 (L3MBTL histone methyl-lysine binding protein 1)
- DSN1 (DSN1 component of MIS12 kinetochore complex)
- AARSD1 (alanyl-tRNA synthetase domain containing 1)
- SAXO5 (stabilizer of axonemal microtubules 5)
- BAG4 (BAG cochaperone 4)
- RABL2A (RAB, member of RAS oncogene family like 2A)
- CNKSR1 (connector enhancer of kinase suppressor of Ras 1)
- NSMCE4A (NSE4A component of SMC5/6 complex)
- RFXANK (regulatory factor X associated ankyrin containing protein)
- HSPB8 (heat shock protein family B (small) member 8)
- SPANXA1 (sperm protein associated with the nucleus, X-linked, family member A1)
- MLF1 (myeloid leukemia factor 1)
- SNX32 (sorting nexin 32)
- NCAPH2 (non-SMC condensin II complex subunit H2)
